Organism: Rattus norvegicus
Source: Rat Genome Database disease ontology annotations
Evidence codes: ISO sequence orthology

Genes annotated directly (1):
- Ophn1 (oligophrenin 1): ISO from CTD; ISO from OMIM; ISO from ClinVar PMID:10818214; 5 more

Disease: Billuart-type X-linked syndromic intellectual developmental disorder
A syndromic X-linked intellectual disability characterized by moderately to severely impaired intellectual development, cerebellar hypoplasia, and seizures that has material basis in mutation in the oligophrenin-1 gene on chromosome Xq12.
Identifier: DOID:0080311
Synonyms: MRX60; MRXSBL; OPHN1-RELATED DISORDER; X-LINKED INTELLECTUAL DISABILITY-CEREBELLAR HYPOPLASIA SYNDROME; X-linked mental retardation 60; X-linked mental retardation with cerebellar hypoplasia and distinctive facial appearance
Parent terms: is a syndromic X-linked intellectual disability
